Organism: Homo sapiens
Source: miEAA, NPInter mature

microRNAs (1):
hsa-miR-106a-3p

microRNA set: RP11-197M22.2
